cel-miR-2216
Caenorhabditis elegans, TargetScan Worm 6.2

Method: predicted from conserved seed matches in 3' UTRs; 8mer sites are usually the strongest, then 7mer-m8 and 7mer-A1

Predicted targets with a conserved site (53):
alx-1, arl-8, B0395.3, bath-40, C12D12.3, C14H10.3, C24A11.1, cash-1, cchl-1, cct-5, cgh-1, clec-161, clu-1, cox-10, cox-4, D1022.9, egl-20, emre-1, F25B3.4, F41H10.4, F45E1.3, fut-8, fzo-1, gck-3, gld-4,
gsr-1, idhb-1, lgc-21, lin-2, lips-6, M01B12.4, M03A8.3, maco-1, mdt-26, micu-3, mrpl-12, nanp-1, nitrophenylphosphatase, nlp-53, npr-40, osm-11, pei-2, pkc-2, ppm-1.A, R03G5.7, sem-5, skn-1, sucl-1, tom-1, unc-49,
vha-8, Y11D7A.10, znf-598
